Organism: Drosophila melanogaster
Source: Gene Ontology annotations
Aspect: molecular function
Evidence codes: IDA direct assay

Genes annotated directly (1):
- speck (speck): enables, IDA PMID:8901578

GO term: arylamine N-acetyltransferase activity
Catalysis of the reaction: acetyl-CoA + an arylamine = CoA + an N-acetylarylamine.
Identifier: GO:0004060
Parent terms: is a N-acetyltransferase activity
